Organism: Homo sapiens
Source: Gene Ontology annotations
Aspect: cellular component
Evidence codes: IDA direct assay; IPI physical interaction; NAS non-traceable author statement; TAS traceable author statement

Genes annotated directly (6):
- NFKB1 (nuclear factor kappa B subunit 1): part of, NAS PMID:30205516; IPI PMID:7830764
- NFKB2 (nuclear factor kappa B subunit 2): part of, NAS PMID:30205516; IPI PMID:9384586
- REL (REL proto-oncogene, NF-kB subunit): part of, NAS PMID:30205516
- RELA (RELA proto-oncogene, NF-kB subunit): part of, NAS PMID:30205516; TAS PMID:37403426; IPI PMID:8246997
- RELB (RELB proto-oncogene, NF-kB subunit): part of, NAS PMID:30205516
- RPS3 (ribosomal protein S3): part of, IDA PMID:18045535

GO term: NF-kappaB complex
A protein complex that consists of a homo- or heterodimer of members of a family of structurally related proteins that contain a conserved N-terminal region called the Rel homology domain (RHD). In the nucleus, NF-kappaB complexes act as transcription factors. In unstimulated cells, NF-kappaB dimers are sequestered in the cytoplasm by IkappaB monomers; signals that induce NF-kappaB activity cause degradation of IkappaB, allowing NF-kappaB dimers to translocate to the nucleus and induce gene expression.
Identifier: GO:0071159
Parent terms: is a nuclear protein-containing complex
Child terms with annotated genes: NF-kappaB p50/p65 complex (2)
